Organism: Homo sapiens
Source: miEAA, miRPathDB GO Cellular component mature

microRNAs (2):
- hsa-miR-450a-5p
- hsa-miR-484

microRNA set: exosome (RNase complex)
